Organism: Homo sapiens
Source: miEAA, NPInter mature

microRNAs (11):
hsa-miR-146b-5p, hsa-miR-342-3p, hsa-miR-7153-5p, hsa-miR-134-5p, hsa-miR-412-3p, hsa-miR-146a-3p, hsa-miR-490-3p, hsa-miR-223-3p, hsa-miR-3118, hsa-miR-193b-3p, hsa-miR-27b-3p

microRNA set: RP11-192H23.7
